Organism: Homo sapiens
Source: miEAA, GO Annotations indirect mature

microRNAs (2):
hsa-miR-148b-3p, hsa-miR-128-3p

microRNA set: negative regulation of eosinophil activation (GO:1902567)
